Pathway: Positive regulators of toll-nf-kappab signaling pathway (TL-NFP)
Species: Drosophila melanogaster
Database: FlyBase signaling pathways
Identifier: FBgg0001057
Parent terms: subgroup of Toll signaling pathway (TL-CAN)

Members (23):
Aos1, asRNA:CR46018, cactin, Dcr-2, dgrn, Diap1, Doa, dx, for, Gprk2, Herc4, Hrs, lncRNA:CR33942, mop, mts, Pitslre, Pli, Pp2A-29B, slmb, Sumo, Traf6, tws, Uba2
